Organism: Mus musculus
Source: Gene Ontology annotations
Aspect: cellular component
Evidence codes: IBA biological aspect of ancestor

Genes annotated directly: part of, IBA (4):
- Pik3r4 (phosphoinositide-3-kinase regulatory subunit 4)
- Becn1 (beclin 1, autophagy related)
- Pik3c3
- Becn2 (beclin 2)

GO term: phosphatidylinositol 3-kinase complex, class III, type I
A class III phosphatidylinositol 3-kinase complex that is involved in autophagy. In budding yeast, this complex consists of Vps30p, Vps34p, Apg14p and Vps15p.
Identifier: GO:0034271
Synonyms: autophagy-specific phosphatidylinositol 3-kinase (PtdIns3K) complex
Parent terms: is a phosphatidylinositol 3-kinase complex, class III
